Organism: Bos taurus
Source: Gene Ontology annotations
Aspect: cellular component
Evidence codes: IBA biological aspect of ancestor; IEA electronic annotation; ISS sequence or structural similarity

Genes annotated directly (6):
- ACVR2B: part of, IBA
- ACVR1B: part of, IEA
- ACVR2A: part of, IBA
- ACVR1: part of, ISS
- ACVR1C: part of, IBA; IEA
- TGFBR1: part of, IBA

GO term: activin receptor complex
A protein complex that acts as an activin receptor. Heterodimeric activin receptors, comprising one Type I activin receptor and one Type II receptor polypeptide, and heterotrimeric receptors have been observed.
Identifier: GO:0048179
Parent terms: is a plasma membrane signaling receptor complex; is a serine/threonine protein kinase complex
